ZNF827 (zinc finger protein 827)
Homo sapiens, ChEA3 tissue library, lymphatic

Content: genes co-expressed with the factor in samples of this tissue

Co-expressed genes (300):
ARID1A, CEP135, EPS15L1, CYFIP2, TUT4, SERTAD2, AFF3, NFYA, NUP210, CASP2, BEND4, CNTRL, TTC24, PDS5A, ZNF585A, TCEANC2, ZNF737, TTC21A, SLTM, ZSCAN30, ZNF726, ICOSLG, FIRRM, SIDT1, TMEM131L,
SYNRG, HIVEP3, TRAF5, TP53BP1, SYK, RHBDD1, ATP2A3, ZNF37BP, LRRC37A2, RHOH, NAA40, ZSCAN12, RALGPS2, ZNF595, SPDYE3, SP100, SMG7, XRCC2, ZNF107, ATF7IP, PPM1K, RUBCNL, SMARCD1, DCLRE1C, GPATCH8,
GS1-124K5.2, SIPA1L3, BPTF, ZNF592, CTC-281F24.3, AMPD3, ZNF594, ADNP, STRBP, ST3GAL5, UGT8, PRR3, SMARCC1, ST6GAL1, SLC37A1, BOD1L1, RP11-1134I14.2, NCOA3, MCM8, ZNF860, ZNF142, DEPDC5, MTMR4, SLC7A6, MED1,
ZNF585B, ORAI2, KDM2B, DMTF1, GUF1, PACC1, NUP153, PDE6B, DOP1B, ABI1, ARL17A, SEL1L3, ESR2, USP4, EP300, CPAP, RUFY3, SCAF11, TRANK1, PAX5, BNIP3P11, ZNF606, PARP15, USF3, CD79A,
KANSL1, PDE7A, TRA2B, USP6NL, SP140, RESF1, SEC61A2, EHMT1, PLEKHF2, KDM4C, GGA2, SLC12A3, PGAM1P7, BANK1, DCAF16, HPS4, DNMT3A, NSD1, BRD10, GM2A, LPAR5, ACIN1, MTRF1, ZNF66, MDM4,
KDM2A, FCRL2, ZSCAN29, DCAF17, PRRC2C, FCMR, SINHCAF, DDX6, SP140L, PLEKHA2, ZNF721, ZNF33A, PRKCE, RAD9B, ZNF660, TLK1, KBTBD6, LGSN, TBCK, HMG20A, CHD7, ZNF439, NBR2, POU2F2, ZFC3H1,
TLR10, TRIM38, ZNF253, MS4A1, ZNF789, SMARCC2, RP11-119H12.4, CHD2, CEP95, SP110, ZNF506, TIMELESS, IREB2, CDK12, MAPRE2, MTBP, TRAK1, BCOR, PHACTR1, TRDMT1, MORC3, SAMD9L, ASH2LP1, DUSP22, ZNF317,
OSBPL3, LRRC37A4P, TLR6, RABL2A, VHL, RBBP6, MED26, ZNF117, CRB2, SNX29P1, PSD2, CD37, CBFA2T3, DNAJC16, WNT3, SRRM2, S100PBP, PPIP5K2, TTC7A, ZNF207, FAM193A, CHML, KHDC1, APBB1IP, MAML2,
CACNA1F, HEATR6, ZNF7, TRIM34, TCERG1, QRSL1, AMER1, HDAC9, FMNL3, BTK, SON, PRAMENP, AK4P3, DZIP3, HTN3, KNTC1, TAF3, RCSD1, VPS13B, ZNF493, CD22, SEPTIN6, ZNF100, SPG11, CENPC,
ZNF320, STIM2, FCRL1, NEMP1, GVINP1, CLECL1, ZNF776, SMIM14, ARID1B, ZNF138, PLXNA3, PBRM1, MIS18BP1, SF1, ZNF527, LAPTM5, OGG1, ANKRD12, TMEM131, GEN1, KRR1, CLEC17A, PAXIP1, SETD5, IGHV4-34,
OR7E22P, CRYBB2P1, ZNF826P, MYBL2, GRK3, ANXA6, TAF4B, CTA-150C2.20, EIF4EP1, TMEM182, CFAP418, DASS-397D15.4, ZNF430, CTD-2509G16.3, PHC1P1, ITSN2, CTD-2547E10.5, IFT80, PHC3, RFX7, OGA, ZNF738, LOC100421166, NSD2, SRSF10,
SS18, TRAF3, DHTKD1, ZNF141, RNPC3, EPM2AIP1, ZFP3, MEX3C, ASB14, KCNAB3, ZNF85, IGLV3-19, ZNF418, ZNF782, SCAF4, CYB561A3, ZNF135, SLC2A11, ZNF740, FNBP1, COL19A1, FCRL5, MSH5, GALNT8, STAT6
